Rod spherule
Homo sapiens, Enrichr library Jensen COMPARTMENTS

Set type: proteins located in a subcellular compartment
Resource: http://compartments.jensenlab.org/

Genes (75):
ANO1, ANO2, ARR3, ASMT, BSN, CACNA1F, CACNA2D4, CALB1, CAPNS1, CD1D, CFAP126, CHST15, CNGA3, CNR1, CPLX1, CPLX3, CPLX4, CTBP2, DAG1, DLG2, DLG3, DLG4, DMD, DPEP1, DSCAM,
EARS2, ESCO2, FAAH, GABRR1, GABRR2, GABRR3, GJA8, GJD2, GLUL, GNAT1, GNB3, GNB5, GPHN, GRIA1, GRIA4, GRIK1, GRIK2, GRIK5, GRM5, GRM6, GRM7, GRM8, GSR, HCN4, IQSEC1,
IQSEC2, IRS2, KCNIP3, NYX, POU4F1, PRKAR2B, RGS11, RGS7, RNPEP, SHANK1, SLC12A2, SLC12A5, SLC17A6, SLC17A7, SLC17A8, SLC1A2, SLC1A3, SLC6A12, SLC6A13, SMS, STK39, STX4, TRIM33, TRPM1, VSX2
